# opisthorchiasis

Organism: Homo sapiens
Source: Alliance of Genome Resources disease annotations
Evidence codes: IDA direct assay; IEP expression pattern

A parasitic helminthiasis infectious disease that involves parasitic infection of the liver, pancreas and gall bladder by Opisthorchis viverrini or Opisthorchis felineus. The symptoms include dyspepsia, abdominal pain, diarrhea, constipation, hepatomegaly, cholangitis, cholecystitis, and cholangiocarcinoma.

Associated genes (2):
- MIR192 (microRNA 192): marker, IEP PMID:26456596
- ACTR3 (actin related protein 3): implicated, IDA PMID:25809205

Identifier: DOID:13768
Synonyms: infection by Opisthorchis; opisthorchiases
Parent terms: is a gallbladder disease; is a pancreas disease; is a liver disease; is a fasciolopsiasis
